# penile benign neoplasm

Organism: Rattus norvegicus
Source: Alliance of Genome Resources disease annotations
Evidence codes: IEA electronic annotation

Associated genes (3):
- Ptges (prostaglandin E synthase): marker via orthology, IEA based on PTGES (Hsa)
- Top2a (DNA topoisomerase II alpha): marker via orthology, IEA based on TOP2A (Hsa)
- Ccnd1 (cyclin D1): marker via orthology, IEA based on CCND1 (Hsa)

Identifier: DOID:11624
Parent terms: is a male reproductive organ benign neoplasm; is a Penile Neoplasms
